Organism: Xenopus tropicalis
Source: Alliance of Genome Resources disease annotations
Evidence codes: IEA electronic annotation

Associated genes (1):
- ptger2 (prostaglandin E receptor 2): marker via orthology, IEA based on Ptger2 (Rno)

Disease: secondary hyperparathyroidism of renal origin
Identifier: DOID:12465
Synonyms: hyperparathyroidism due to renal insufficiency
Parent terms: is a secondary hyperparathyroidism; is a kidney disease
